Organism: Homo sapiens
Source: GeneSigDB
Tissue: Breast
Study organism: Human
Platform: APPLERA
Source paper: PMID 20078854, TableS6b1

Genes (39):
MSH6, DERA, HSPA4, SLC71A2, FDPS, FUS, ACAT2, PSEN1, NELL2, HLA-DMB, ZSWIM8, PHKB, SULT1A3, TPP2, GOT2, GHITM, OGT, TUFM, TERF2IP, FUBP1, PDHA1, WWP1, ADSS2, MAD2L1BP, DAPK3,
TOR3A, PMVK, SYK, CMAS, LAIR2, UQCRFS1, SGSH, CAMK1, NDUFS1, PSME2, PTGDR2, SLC66A3, TARDBP, DISC1

Signature: Breast_Aar?e10_112genes
Additional file 6 - Interaction confidence predicted by HEFalMp/Graphle between the core genes in each group (z-score > 2) Core down-regulated genes
